Organism: Danio rerio
Source: Gene Ontology annotations
Aspect: biological process
Evidence codes: IMP mutant phenotype

Genes annotated directly (1):
- vgll4a (vestigial-like family member 4a): acts upstream of or within, IMP PMID:38444829

Further genes annotated to more specific terms (4):
- anln (anillin, actin binding protein)
- iqgap2 (IQ motif containing GTPase activating protein 2)
- rtkna (rhotekin a)
- rtknb (rhotekin b)

GO term: actomyosin contractile ring organization
A process which results in the assembly, arrangement of constituent parts, or disassembly of an actomyosin contractile ring.
Identifier: GO:0044837
Synonyms: cytokinesis, actomyosin contractile ring organization
Parent terms: is a cell cycle process; is a cortical actin cytoskeleton organization; is a actomyosin structure organization; part of cytoskeleton-dependent cytokinesis
Child terms with annotated genes: actomyosin contractile ring assembly (4)
